Organism: Homo sapiens
Source: Alliance of Genome Resources disease annotations
Evidence codes: IAGP association of genotype and phenotype

Associated genes (1):
- DOCK8 (dedicator of cytokinesis 8): implicated, IAGP PMID:21763205; IAGP

Disease: hyper IgE recurrent infection syndrome 2
A hyper IgE syndrome that has material basis in homozygous or compound heterozygous mutation in the DOCK8 gene on chromosome 9p24.
Identifier: DOID:0080594
Synonyms: autosomal recessive hyper-IgE recurrent infection syndrome 2; autosomal recessive hyper-IgE syndrome 2 with recurrent infections; COMBINED IMMUNODEFICIENCY DUE TO DOCK8 DEFICIENCY; DOCK8 DEFICIENCY; DOCK8-RELATED CONDITION; HIES2
Parent terms: is a autosomal recessive disease; is a hyper IgE syndrome
